microRNA set: Circadian rhythm
Species: Mus musculus
Database: miEAA, KEGG mature

microRNAs (118):
mmu-miR-350-3p, mmu-miR-129-1-3p, mmu-miR-17-5p, mmu-miR-669b-5p, mmu-miR-340-5p, mmu-miR-466i-3p, mmu-miR-343, mmu-miR-5125, mmu-miR-342-3p, mmu-miR-669a-3-3p, mmu-miR-669f-3p, mmu-miR-541-5p, mmu-miR-511-3p, mmu-miR-144-3p, mmu-miR-155-5p, mmu-miR-466i-5p, mmu-miR-142a-5p, mmu-miR-466n-5p, mmu-miR-5127, mmu-miR-692, mmu-miR-302d-3p, mmu-miR-3064-5p, mmu-miR-7a-5p, mmu-miR-344f-5p, mmu-miR-150-5p,
mmu-miR-9-5p, mmu-miR-188-3p, mmu-miR-3089-5p, mmu-miR-532-3p, mmu-miR-669h-3p, mmu-miR-466g, mmu-miR-669a-3p, mmu-miR-7b-5p, mmu-miR-335-5p, mmu-miR-1195, mmu-miR-3473c, mmu-miR-3087-3p, mmu-miR-425-5p, mmu-miR-1198-5p, mmu-miR-15a-5p, mmu-miR-134-5p, mmu-miR-1894-5p, mmu-miR-466q, mmu-miR-466l-5p, mmu-miR-466d-5p, mmu-miR-451a, mmu-miR-3057-3p, mmu-miR-125a-3p, mmu-miR-466j, mmu-miR-214-3p,
mmu-miR-1199-5p, mmu-miR-669m-5p, mmu-miR-669o-3p, mmu-miR-466f-3p, mmu-miR-101b-3p, mmu-miR-324-3p, mmu-miR-743a-3p, mmu-miR-295-3p, mmu-miR-26a-5p, mmu-miR-291a-3p, mmu-miR-362-3p, mmu-miR-128-3p, mmu-miR-122-5p, mmu-miR-302b-3p, mmu-miR-761, mmu-miR-19b-3p, mmu-miR-292a-5p, mmu-miR-1912-3p, mmu-miR-712-5p, mmu-miR-882, mmu-miR-30e-5p, mmu-miR-297c-5p, mmu-miR-875-5p, mmu-miR-466m-3p, mmu-miR-452-3p,
mmu-miR-3085-3p, mmu-miR-129-2-3p, mmu-miR-669n, mmu-miR-592-5p, mmu-miR-302a-3p, mmu-miR-329-3p, mmu-miR-466h-5p, mmu-miR-466a-5p, mmu-miR-10a-3p, mmu-miR-377-3p, mmu-miR-362-5p, mmu-miR-185-5p, mmu-miR-294-3p, mmu-miR-291b-3p, mmu-miR-142a-3p, mmu-miR-105, mmu-miR-207, mmu-miR-3065-5p, mmu-miR-466k, mmu-miR-290a-5p, mmu-miR-495-3p, mmu-miR-34b-5p, mmu-miR-1192, mmu-miR-466o-3p, mmu-miR-3473a,
mmu-miR-27a-3p, mmu-miR-3110-5p, mmu-miR-1187, mmu-miR-3072-3p, mmu-miR-181a-5p, mmu-miR-669k-3p, mmu-miR-466m-5p, mmu-miR-743b-3p, mmu-miR-466p-5p, mmu-miR-297a-5p, mmu-miR-297b-5p, mmu-miR-380-3p, mmu-miR-27a-5p, mmu-miR-3470a, mmu-miR-149-5p, mmu-miR-466e-5p, mmu-miR-27b-3p, mmu-miR-335-3p
